Organism: Homo sapiens
Source: Enrichr library Jensen COMPARTMENTS
Set type: proteins located in a subcellular compartment
Resource: http://compartments.jensenlab.org/

Genes (53):
HSPB3 LHB EFS GPR152 COL2A1 TXK FAAH NINL PMS1 YME1L1 SAMHD1 BFSP2 RNH1 SRI CACNB4 TRIT1 PGAP3 HOXC6 MICU1 LMOD1 CAVIN2 MT-CYB BMPR2 ME3 CGA
MGAM CDSN OVGP1 CA1 CTDP1 TGM1 SCN4A CYP26A1 NAB1 CFAP410 ARPP21 TERC CYP24A1 TGM3 DECR1 CARS1 SPX TYRP1 ETHE1 TGM4 ATP5PF PSEN1 TGM2 CACNB3 YJU2B
CDIPT CHRDL2 AKR1C3

Gene set: PSII associated light-harvesting complex II
